SA node cell to atrial cardiac muscle cell communication by electrical coupling (GO:0086021)
Homo sapiens, miEAA, GO Annotations indirect mature

microRNAs (57):
- hsa-miR-1228-3p
- hsa-miR-1262
- hsa-miR-1273c
- hsa-miR-150-5p
- hsa-miR-1976
- hsa-miR-23a-5p
- hsa-miR-23b-5p
- hsa-miR-25-5p
- hsa-miR-26b-5p
- hsa-miR-3652
- hsa-miR-377-5p
- hsa-miR-4279
- hsa-miR-4293
- hsa-miR-4430
- hsa-miR-4505
- hsa-miR-4537
- hsa-miR-455-3p
- hsa-miR-4695-5p
- hsa-miR-4701-3p
- hsa-miR-4714-3p
- hsa-miR-4722-3p
- hsa-miR-4722-5p
- hsa-miR-4768-3p
- hsa-miR-4793-3p
- hsa-miR-498-5p
- hsa-miR-508-5p
- hsa-miR-5089-5p
- hsa-miR-5571-5p
- hsa-miR-5589-5p
- hsa-miR-562
- hsa-miR-5697
- hsa-miR-5708
- hsa-miR-5787
- hsa-miR-6086
- hsa-miR-619-5p
- hsa-miR-630
- hsa-miR-6499-3p
- hsa-miR-6506-5p
- hsa-miR-6512-3p
- hsa-miR-6516-5p
- hsa-miR-658
- hsa-miR-665
- hsa-miR-671-3p
- hsa-miR-6720-5p
- hsa-miR-6727-3p
- hsa-miR-6736-5p
- hsa-miR-6742-3p
- hsa-miR-6747-3p
- hsa-miR-6760-5p
- hsa-miR-6776-5p
- hsa-miR-6814-5p
- hsa-miR-6840-3p
- hsa-miR-6842-3p
- hsa-miR-7-5p
- hsa-miR-766-3p
- hsa-miR-7703
- hsa-miR-889-5p
